# primary hypoalphalipoproteinemia 2

Organism: Rattus norvegicus
Source: Alliance of Genome Resources disease annotations
Evidence codes: IEA electronic annotation

A hypolipoproteinemia that is characterized by dysfunctional apoA-I production, resulting in undetectable levels of apoA-I in serum and in markedly low levels of serum high density lipoprotein cholesterol, is generally an autosomal recessive disorder associated with extensive atherosclerosis, xanthomas, and corneal opacities, and that has material basis in homozygous, compound heterozygous, or heterozygous mutation in the APOA1 gene on chromosome 11q23.

Associated genes (1):
- Apoa1 (apolipoprotein A1): implicated via orthology, IEA based on APOA1 (Hsa)

Identifier: DOID:0080958
Synonyms: APOA1 Deficiency; APOA1-RELATED CONDITION; apolipoprotein A-I deficiency; CORNEAL CLOUDING DUE TO APOLIPOPROTEIN A-I DEFICIENCY; deficiency of apolipoprotein A-I
Parent terms: is a apolipoprotein C-III deficiency; is a Hypoalphalipoproteinemias
